Organism: Mus musculus
Source: Alliance of Genome Resources curated wild-type expression
Aspect: anatomical structure

Genes expressed here (4):
- Crispld1 (cysteine-rich secretory protein LCCL domain containing 1): (TS23, RNA in situ) PMID:29122676
- Penk (preproenkephalin): (TS23, RNA in situ) PMID:29122676
- Six1 (sine oculis-related homeobox 1): (TS24, RNA in situ) PMID:17880938
- Tfap2b (transcription factor AP-2 beta): (TS23, RNA in situ) PMID:29122676

Further genes annotated to more specific terms (3):
- Fgfr2 (fibroblast growth factor receptor 2)
- Fgf10 (fibroblast growth factor 10)
- Eda (ectodysplasin-A)

Structure: lateral nasal gland
Identifier: EMAPA:37894
Parent terms: is a nasal gland
Child terms with annotated genes: lateral nasal gland 2 (2); lateral nasal gland 3 (2); lateral nasal gland 4 (2); lateral nasal gland epithelium (2); lateral nasal gland mesenchyme (1)
